Organism: Homo sapiens
Source: Rat Genome Database disease ontology annotations
Evidence codes: EXP inferred from experiment; IAGP association of genotype and phenotype

Genes annotated directly (2):
- GJA1 (gap junction protein alpha 1): IAGP from ClinVar
- HOXD13 (homeobox D13): EXP from CTD PMID:24239177; IAGP from ClinVar; IAGP from OMIM; 6 more

Disease: syndactyly type 5
A syndactyly characterized by postaxial syndactyly of the hands and feet associated with metacarpal and metatarsal fusion typically affecting the 4th and 5th or the 3rd and 4th digits that has material basis in heterozygous mutation in the HOXD13 gene on chromosome 2q31.1.
Identifier: DOID:0111819
Synonyms: SDTY5; syndactyly type V; syndactyly with associated metacarpal and metatarsal fusion; syndactyly with metacarpal and metatarsal fusion
Parent terms: is a autosomal dominant disease; is a syndactyly
